RAVE complex
Homo sapiens, Gene Ontology annotations

A multisubunit complex that in Saccharomyces is composed of three subunits, Rav1p, Rav2p and Skp1p. Acts transiently to catalyze assembly of cytoplasmic V1, with membrane embedded V0 to form the V-ATPase holoenzyme.

Identifier: GO:0043291
Parent terms: is a protein-containing complex; part of cytoplasm
Aspect: cellular component
Evidence codes: IBA biological aspect of ancestor; NAS non-traceable author statement

Genes annotated directly (4):
- DMXL1 (Dmx like 1): part of, NAS PMID:35271311; IBA
- DMXL2 (Dmx like 2): part of, NAS PMID:35271311; IBA
- ROGDI (rogdi atypical leucine zipper): part of, NAS PMID:35271311; IBA
- WDR7 (WD repeat domain 7): part of, NAS PMID:35271311
